Organism: Homo sapiens
Source: ChEA3 tissue library, cervix
Content: genes co-expressed with the factor in samples of this tissue

Co-expressed genes (300):
RP3-465N24.5, ZP3RP, KRTAP5-2, ESRRAP2, XXBAC-BPG181B23.6, KCNK4, GPR146, RP4-777O23.3, PTCHD3P1, RP11-123K3.4, SVIL2P, CDK3, ANKFN1, IFITM4P, RP11-23J9.6, RP13-33H18.1, AC213203.1, CSPG4P13, RP11-343C2.9, PPIEL, ATE1OSP, FAM86FP, RP11-506K19.1, C1QTNF3-AMACR, PLAC9,
AC144568.4, CFAP99, FAM90A2P, FOXD3, MIPEPP3, OR8T1P, RPL13, RP11-81A22.5, RAB40AL, RP11-795F19.5, RP11-17M15.2, IGHE, CDRT15, TMEM191B, CALCB, RPTN, RP11-763B22.3, RP11-231C14.6, CD177, ERICH6, RP11-141C7.2, RP11-322E11.6, PFN1P6, SMIM10L2B, RP11-403P17.5,
RP11-96C23.11, PGBD4P3, STAB2, PFN1P3, RP11-402G3.5, RP11-369J21.13, THBS4, RP11-301M17.1, MYBPC1, GRIFIN, FAM238A, GOLGA8M, GUCY2C, RP11-382B18.5, UBE2Q2P16, TMEM61, VPS11, MS4A15, SIGLEC17P, LINC02572, ENPP7P2, LINC02881, SPDYE18, CEACAM20, RP11-343C2.7,
PRAC2, RP11-206L10.8, SCGB2A2, HCG22, GPAA1P1, CYP4F24P, ERLEC1P1, RP11-182J1.14, PARP4P3, PNOC, YWHAEP7, PDE4DIPP4, TSSK1B, FIGNL2, AC055876.1, ARSL, PFN1P4, FOXS1, RAB44, RP11-77K12.5, KRTDAP, H3-7, TBC1D26, LRCOL1, RNY4P13,
DEFB109D, OR7E101P, RNF186, SERGEF, AC093724.2, LDC1P, CTD-2313N18.7, OR52V1P, SIGLEC6, OR5BT1P, TDH, TPBGL, RP11-74M13.5, AC005779.2, RP4-809F18.1, AC131097.4, TRGV1, ANTXRL, GLUD1P2, BTNL10P, RP11-266K4.1, RP11-65B7.2, MUC3A, PRSS51, CRNN,
RP13-726E6.2, SAA2-SAA4, H3P4, ZNF727, IDSP1, CH17-13I23.3, RP11-1036E20.7, PGAM2, RP11-307N16.6, CADM3, IGKJ2, AC016582.2, DPYS, SMIM10L2A, PRSS2, LINC03124, RSU1P3, RP11-613H2.1, ACSM5, RP11-166N6.3, PFN1P8, REG3A, AF011889.5, FAM3D, TMC3,
FEZF2, NUS1P2, ACSM1, FER1L6, ITLN2, SSPOP, ACSM5P1, CSPG4P5, HMGB1P35, ANTXRLP1, MUC22, CTD-2285G11.1, DSG1, HMGN2P15, TUBA3D, PFN1P10, RP11-885B4.2, GPR79P, NTF3, RASA4DP, RP11-522B15.6, RP11-508N22.9, RP11-986G18.3, DRC11L, MRPL42P4,
CTD-2207L17.1, MGAM2, ACR, RP11-23J9.7, CH17-385C13.2, OR2A1, FAM90A1, TSPEAR, ADH1A, IGKJ1, RPS21P4, AC018804.6, CRHBP, TRBV27, DEFB109A, NRXN1, BMS1P21, UGT2A3, IGSF22, RP11-15B24.3, ADH1C, AC130709.1, RP11-690I21.3, RP11-574E24.3, RP11-303G3.6,
ZNF705A, AP002884.2, C3orf85, CFAP47, SYT14P1, MYCN, FXYD6-FXYD2, TEX26, ALX3, AC096579.13, CDR1, UBE2Q2P6, SMURF2P1, RFLNA, BP-2171C21.2, DEFB109B, RP11-236F9.2, AC023908.1, CCDC179, RP11-433C9.3, RP11-404P21.9, INHCAP, PTP4A1P6, AC004381.8, ABCB1,
RP11-505K9.4, TMEM238L, ADAD2, TTC36, PPP1R2P2, GPR55, SNX18P26, WEE2, AC090958.5, REP15, AL365273.1, EVX1, OR5BK1P, CTC-250P20.2, UBE2Q2P11, RP5-937E21.8, PKHD1L1, GS1-259H13.13, CTD-2666L21.1, DLGAP2, MRPL35P3, CCDC196, NKX6-2, RP11-73B2.6, TRIM26BP,
PDZK1P1, CTD-2547E10.6, SHISA6, ADAM20P1, AC007228.8, CYP4F25P, FXYD6, CDX1, KRT1, RP11-113C12.4, LMOD1, AC007875.2, RP11-403I13.9, GCSHP3, CLDN34, AC010547.9, RP11-844P9.2, DES, NRN1L, RP11-481L19.3, FXYD2, RTL1, IQUB, RP11-741G21.1, RP11-119J18.1,
C1QTNF9B, MUCL3, RP11-6B6.3, AC009120.3, FAM86HP, CALML3, ADAMTS19, IGKJ4, RP13-210D15.4, PAH, ENDOU, VWFP1, ANKRD62P1, TPTE2, RP1-131F15.2, MTTP, CTB-16J4.1, RP11-58C22.1, HSFY2, RP11-119D9.4, ACOT6, PPP1R2P1, RP11-294C11.9, CD27, CAPN3

Transcription factor: HOXA6 (homeobox A6)
